Organism: Homo sapiens
Source: Enrichr library GTEx Tissues V8 2023
Set type: genes expressed above or below average in a tissue or tissue sample
Resource: https://gtexportal.org/home/

Up-regulated or higher (15):
PDLIM4, KCNMB1, MT1A, PNRC1, PRAMEF25, TOX2, STON1-GTF2A1L, RASL11A, WNT9A, MYL9, TPSD1, CYSLTR1, RGS2, RPRM, ACTG2

Set: Esophagus - Gastroesophageal Junction Female 70-79
